microRNA set: Liver Neoplasms
Species: Homo sapiens
Database: miEAA, MNDR precursor

microRNAs (12):
hsa-mir-664a, hsa-mir-203a, hsa-mir-1972-1, hsa-mir-486-1, hsa-mir-124-2, hsa-mir-509-1, hsa-mir-124-3, hsa-mir-371a, hsa-mir-151a, hsa-mir-1184-1, hsa-mir-451a, hsa-mir-663a
